microRNA set: Dnlz
Species: Mus musculus
Database: miEAA, miRTarBase mature

microRNAs (8):
mmu-miR-1188-5p, mmu-miR-3102-5p, mmu-miR-3110-5p, mmu-miR-466d-5p, mmu-miR-466i-5p, mmu-miR-466k, mmu-miR-466l-5p, mmu-miR-5125
